HOXC6
Homo sapiens, Harmonizome dataset Pathway Commons Protein-Protein Interactions

homeobox C6. This gene belongs to the homeobox family, members of which encode a highly conserved family of transcription factors that play an important role in morphogenesis in all multicellular organisms. Mammals possess four similar homeobox gene clusters, HOXA, HOXB, HOXC and HOXD, which are located on different chromosomes and consist of 9 to 11 genes arranged in tandem. This gene, HOXC6, is one of several HOXC genes located in a cluster on chromosome 12. Three genes, HOXC5, HOXC4 and HOXC6, share a 5' non-coding exon. Transcripts may include the shared exon spliced to the gene-specific exons, or they may include only the gene-specific exons. Alternatively spliced transcript variants encoding different isoforms have been identified for HOXC6. Transcript variant two includes the shared exon, and transcript variant one includes only gene-specific exons. [provided by RefSeq, Jul 2008] (NCBI Entrez Gene Database, 3223)

Link: http://www.ncbi.nlm.nih.gov/gene/3223
Set type: interacting protein
Association: protein-protein associations from low-throughput or high-throughput protein-protein interaction data
Measurement: association by data aggregation

Genes (4):
- APP (amyloid beta precursor protein)
- HMGB1 (high mobility group box 1)
- NRF1 (nuclear respiratory factor 1)
- UBC (ubiquitin C)
